# SW684

Organism: Homo sapiens
Source: Harmonizome dataset GDSC Cell Line Gene Expression Profiles
Set type: cell line
Association: gene-cell line associations by differential expression of gene across cell lines
Measurement: gene expression by microarray

disease: fibrosarcoma (Cell Line Ontology, CLO_0009198)

High expression (87):
- SMTN (smoothelin)
- AKAP3 (A-kinase anchoring protein 3)
- TRIOBP (TRIO and F-actin binding protein)
- PEF1 (penta-EF-hand domain containing 1)
- STEAP3 (STEAP3 metalloreductase)
- GLB1L (galactosidase beta 1 like)
- VAC14 (VAC14 component of PIKFYVE complex)
- CTSK (cathepsin K)
- FKBP1A (FKBP prolyl isomerase 1A)
- GTF2H5 (general transcription factor IIH subunit 5)
- SEC22B (SEC22 homolog B, vesicle trafficking protein)
- TUBGCP2 (tubulin gamma complex component 2)
- SFXN3 (sideroflexin 3)
- ILK (integrin linked kinase)
- PNPLA3 (patatin like domain 3, 1-acylglycerol-3-phosphate O-acyltransferase)
- MYH9 (myosin heavy chain 9)
- ARHGAP22 (Rho GTPase activating protein 22)
- MAP7D1 (MAP7 domain containing 1)
- FLNA (filamin A)
- TMEM109 (transmembrane protein 109)
- LRRC15 (leucine rich repeat containing 15)
- UAP1L1 (UDP-N-acetylglucosamine pyrophosphorylase 1 like 1)
- FAH (fumarylacetoacetate hydrolase)
- PLA2G4C (phospholipase A2 group IVC)
- TLN1 (talin 1)
- HPCAL1 (hippocalcin like 1)
- FOSB (FosB proto-oncogene, AP-1 transcription factor subunit)
- SPHK1 (sphingosine kinase 1)
- ANGPTL4 (angiopoietin like 4)
- PKM (pyruvate kinase M1/2)
- PEA15 (proliferation and apoptosis adaptor protein 15)
- ITGA5 (integrin subunit alpha 5)
- SERPINB7 (serpin family B member 7)
- PI4K2A (phosphatidylinositol 4-kinase type 2 alpha)
- CAPNS1 (calpain small subunit 1)
- FAM86C1P (family with sequence similarity 86 member C1, pseudogene)
- BMP1 (bone morphogenetic protein 1)
- STAG1 (STAG1 cohesin complex component)
- AOX1 (aldehyde oxidase 1)
- RPS6KA2 (ribosomal protein S6 kinase A2)
- PSMD2 (proteasome 26S subunit ubiquitin receptor, non-ATPase 2)
- SHISAL1 (shisa like 1)
- TFE3 (transcription factor binding to IGHM enhancer 3)
- ADAMTS1 (ADAM metallopeptidase with thrombospondin type 1 motif 1)
- TRPC4 (transient receptor potential cation channel subfamily C member 4)
- NOTCH2NLA (notch 2 N-terminal like A)
- MPV17 (mitochondrial inner membrane protein MPV17)
- CD4 (CD4 molecule)
- RIN1 (Ras and Rab interactor 1)
- SERPINB2 (serpin family B member 2)
- NEFL (neurofilament light chain)
- TMEM158 (transmembrane protein 158)
- KRABD4 (KRAB domain containing 4)
- METRN (meteorin, glial cell differentiation regulator)
- PPP2R1A (protein phosphatase 2 scaffold subunit Aalpha)
- CRADD (CARD and death domain containing adaptor protein)
- SYNC (syncoilin, intermediate filament protein)
- BRINP3 (BMP/retinoic acid inducible neural specific 3)
- COL6A2 (collagen type VI alpha 2 chain)
- PLK3 (polo like kinase 3)
- SLC25A1 (solute carrier family 25 member 1)
- HSPG2 (heparan sulfate proteoglycan 2)
- PPP1R15A (protein phosphatase 1 regulatory subunit 15A)
- NPC2 (NPC intracellular cholesterol transporter 2)
- RNH1 (ribonuclease/angiogenin inhibitor 1)
- TRIM8 (tripartite motif containing 8)
- TMEM14B (transmembrane protein 14B)
- NAV3 (neuron navigator 3)
- MVP (major vault protein)
- GBP1 (guanylate binding protein 1)
- TSPAN5 (tetraspanin 5)
- SH3BGRL3 (SH3 domain binding glutamate rich protein like 3)
- LAMP2 (lysosome associated membrane protein 2)
- JUN (Jun proto-oncogene, AP-1 transcription factor subunit)
- HLA-G (major histocompatibility complex, class I, G)
- PER3 (period circadian regulator 3)
- ITGA3 (integrin subunit alpha 3)
- DRAP1 (DR1 associated protein 1)
- QSOX1 (quiescin sulfhydryl oxidase 1)
- HOMER3 (homer scaffold protein 3)
- SNAPC1 (small nuclear RNA activating complex polypeptide 1)
- ACO1 (aconitase 1)
- PSG2 (pregnancy specific beta-1-glycoprotein 2)
- DNAJB4 (DnaJ heat shock protein family (Hsp40) member B4)
- TAGLN2 (transgelin 2)
- ACTN1 (actinin alpha 1)
- ABCC9 (ATP binding cassette subfamily C member 9)

Low expression (272):
SPAG16, BCAS4, STK38L, ADAM7, MVB12B, NTRK2, SCCPDH, PRO2964, RAPGEFL1, PLA2R1, CNR2, ASS1, GCH1, CACNB2, TMEM147, ESD, SLC25A38, GCLC, MDFI, GAPDHS, PDGFRL, CCR6, LHX5, MANBA, MYH14,
KLHL3, OCLM, ICOSLG, DSC3, DHCR7, CEL, DHCR24, ELAVL3, SLC37A1, DCP2, PTP4A3, LUZP4, ADAMTS13, TRPM1, DPP4, RGS16, SNAP25, SCRN1, SYT17, FBXO41, GOLPH3L, PGGT1B, SACK1E, PDE3A, LDLR,
EHD3, ITIH4, RIMS3, NYNRIN, RSF1, CTSC, LOC647070, HHEX, ST6GALNAC4, AQP3, TGIF2, SCIN, OPLAH, ERMP1, PAH, RAB31, BID, TBC1D22B, FGFR4, CNR1, FZD3, PTCH2, PTPRG, SARS2, L3MBTL1,
GABRA6, KLHL23, CDH1, CABYR, REN, CEACAM1, KERA, GUCY1A1, MAP3K9, GCNT1, TREML2, VLDLR, GGT5, SCN9A, GLRB, LOC390998, DLGAP2, RNF20, CADM3, ALDH2, KCNJ1, CPLX3, B4GALNT1, IFNW1, CEBPG,
LMO1, PCCB, PARD6A, LY75, ALLC, MARCKSL1, ASNS, LHCGR, DDIT4, CCR10, TMEM121, EFNA1, NT5M, MMP13, BAIAP2L2, TLX3, HOXB7, RAP1GAP, GAP43, SLC25A4, MOBP, MED26, JAG2, SDC3, HERC6,
PRKAA1, HTR6, CD302, LGALS8, BNC1, ZNF80, TONSL, LINC00652, STEAP4, MTHFD2, INTS1, SH2D1A, ADAMTS5, ZBTB3, EGLN3, PRR5, KCNA4, SEC14L3, HEYL, KCNH7, ARHGAP45, CCAR2, RPS3, FCHO1, CACNA1E,
MARCHF6, OLFM1, MSMB, HSF1, GYG2, SNRNP35, NKAIN1, MS4A2, PRSS1, SHMT1, PDE2A, IL17A, PTGER1, SCN2B, SCYL3, OPRK1, GDPD5, IQSEC1, BNIP1, CA4, CCNK, GLYAT, KMT5B, CCDC88C, SCN1B,
CD24, TNFRSF25, BANK1, RGS13, LEFTY2, SAMHD1, ZNF202, H2BC13, WNT2B, EDA2R, RMND5A, NRXN1, EFNA2, TNMD, PODXL2, CNTRL, RFPL2, SCARA3, EMILIN2, KCNJ6, CST6, SDK2, H2BC11, CLDN1, PLA2G7,
MAPK11, DDX43, SEMA4D, PLXNA3, KCNG2, TP53, SLC38A1, RAB4A, CASK, SEM1, GPR50, BAG2, MRPL48, HSD17B3, GRIK3, ABLIM1, CD38, TFAP2B, SELL, TNFRSF11A, FXN, AP3B2, RAMP1, SRY, USP3,
KRT20, CCDC81, SPTBN2, RASL12, XKR8, NIT2, ETNK2, PLEKHH3, SYT5, SFXN1, AGRP, CROCC, VCP, RGS11, GALNT12, GJA1, TMED1, PHGDH, HTATIP2, OCA2, CCNE1, DOT1L, MYH4, LAMC3, ZNF695,
DNAJC12, BATF3, PRSS21, NXPE4, NDUFS3, ALDH5A1, DEF6, CP, AP1G2, TSPAN15, SPHAR, GIMAP4, FUT1, HCG9, TBX21, PLA2G2F, ADGRG6, CHRNB4, MYO1D, KCNH1, RAB3B, TEX13B
